# neo1

Organism: Homo sapiens
Source: Harmonizome dataset GeneRIF Biological Term Annotations
Set type: biological term
Association: gene-biological term associations from literature-supported statements describing functions of genes
Measurement: association by literature curation

neogenin 1. This gene encodes a cell surface protein that is a member of the immunoglobulin superfamily. The encoded protein consists of four N-terminal immunoglobulin-like domains, six fibronectin type III domains, a transmembrane domain and a C-terminal internal domain that shares homology with the tumor suppressor candidate gene DCC. This protein may be involved in cell growth and differentiation and in cell-cell adhesion. Defects in this gene are associated with cell proliferation in certain cancers. Alternate splicing results in multiple transcript variants. [provided by RefSeq, Feb 2010] (NCBI Entrez Gene Database, 4756)

Genes (2):
RGMB, NEO1
